diencephalon
Danio rerio, FishEnrichr library Anatomy GeneRIF

Set type: genes linked to the term through PubMed papers that mention both

Genes (99):
- anos1a (anosmin 1a)
- anos1b (anosmin 1b)
- arhgap18 (Rho GTPase activating protein 18)
- arnt2 (aryl hydrocarbon receptor nuclear translocator 2)
- ascl1a (achaete-scute family bHLH transcription factor 1a)
- atp1a1a.1 (ATPase Na+/K+ transporting subunit alpha 1a, tandem duplicate 1)
- avp (arginine vasopressin)
- bsx (brain specific homeobox)
- cart1 (cocaine- and amphetamine-regulated transcript 1)
- cdh6 (cadherin 6)
- cdon (cell adhesion associated, oncogene regulated)
- cnga2a (cyclic nucleotide gated channel subunit alpha 2a)
- crhb (corticotropin releasing hormone b)
- crmp1 (collapsin response mediator protein 1)
- ctnnb1 (catenin beta 1)
- cyp19a1a (cytochrome P450 family 19 subfamily A member 1a)
- cyp19a1b (cytochrome P450 family 19 subfamily A member 1b)
- cyp21a2 (cytochrome P450 family 21 subfamily A member 2)
- ddc (dopa decarboxylase)
- dmrta2 (DMRT like family A2)
- elovl4a (ELOVL fatty acid elongase 4a)
- elovl4b (ELOVL fatty acid elongase 4b)
- fez1 (fasciculation and elongation protein zeta 1 (zygin I))
- fgf10a (fibroblast growth factor 10a)
- fgf3 (fibroblast growth factor 3)
- fgf8a (fibroblast growth factor 8a)
- fxyd3 (FXYD domain containing ion transport regulator 3)
- galr2b (galanin receptor 2b)
- gata2a (GATA binding protein 2a)
- gdf6a (growth differentiation factor 6a)
- gnat2 (G protein subunit alpha transducin 2)
- gnrh3 (gonadotropin-releasing hormone 3)
- gper1 (G protein-coupled estrogen receptor 1)
- greb1 (growth regulating estrogen receptor binding 1)
- gsx1 (GS homeobox 1)
- hcrt (hypocretin neuropeptide precursor)
- ihha (Indian hedgehog signaling molecule a)
- ihhb (Indian hedgehog signaling molecule b)
- irx1b (iroquois homeobox 1b)
- kcnk10a (potassium two pore domain channel subfamily K member 10a)
- kiss1ra (KISS1 receptor a)
- kiss2 (kisspeptin 2)
- klf6a (KLF transcription factor 6a)
- klf7a (KLF transcription factor 7a)
- lama1 (laminin subunit alpha 1)
- lhx2b (LIM homeobox 2b)
- lhx5 (LIM homeobox 5)
- lhx9 (LIM homeobox 9)
- med12 (mediator complex subunit 12)
- mib1 (MIB E3 ubiquitin protein ligase 1)
- mul2 (mitochondrial E3 ubiquitin protein ligase 2)
- myt1lb (myelin transcription factor 1-like, b)
- nectin1a (nectin cell adhesion molecule 1a)
- nectin1b (nectin cell adhesion molecule 1b)
- nos2b (nitric oxide synthase 2b, inducible)
- notch1a (notch receptor 1a)
- notch1b (notch receptor 1b)
- notch3 (notch receptor 3)
- noto (notochord homeobox)
- nr2e1 (nuclear receptor subfamily 2, group E, member 1)
- nr2e3 (nuclear receptor subfamily 2, group E, member 3)
- nrarpa (NOTCH regulated ankyrin repeat protein a)
- nrarpb (NOTCH regulated ankyrin repeat protein b)
- nrp1a (neuropilin 1a)
- nxph1 (neurexophilin 1)
- opn1sw2 (opsin 1 (cone pigments), short-wave-sensitive 2)
- opn5 (opsin 5)
- otpb (orthopedia homeobox b)
- otx2a (orthodenticle homeobox 2a)
- otx2b (orthodenticle homeobox 2b)
- park7 (parkinson protein 7)
- pax2a (paired box 2a)
- pax6a (paired box 6a)
- pcdh17 (protocadherin 17)
- pcdh19 (protocadherin 19)
- pdzrn3a (PDZ domain containing RING finger 3a)
- pitx2 (paired-like homeodomain 2)
- pomca (proopiomelanocortin a)
- pou3f2b (POU class 3 homeobox 2b)
- prkn (parkin RBR E3 ubiquitin protein ligase)
- prune2 (prune homolog 2 with BCH domain)
- ptch2 (patched 2)
- rxfp1 (relaxin family peptide receptor 1)
- sec61a1a (SEC61 translocon subunit alpha 1a)
- sema3d (sema domain, immunoglobulin domain (Ig), short basic domain, secreted, (semaphorin) 3D)
- sim1a (SIM bHLH transcription factor 1a)
- six3a (SIX homeobox 3a)
- slc6a3 (solute carrier family 6 member 3)
- smtlb (somatolactin beta)
- sox2 (SRY-box transcription factor 2)
- sox4a (SRY-box transcription factor 4a)
- sox4b (SRY-box transcription factor 4b)
- spra (sepiapterin reductase a)
- tac1 (tachykinin precursor 1)
- tcf7l2 (transcription factor 7 like 2)
- tp63 (tumor protein p63)
- ucn1 (urocortin 1)
- unc119a1 (unc-119 lipid binding chaperone a1)
- zic2a (zic family member 2 (odd-paired homolog, Drosophila), a)
